# SRPK2 (SRSF protein kinase 2)

Organism: Homo sapiens
Source: KEA3, prePPI library
Content: binding partners predicted by PrePPI

Interacting proteins (1422):
TCOF1, ESR1, CAMK4, ATG16L1, PELI1, FEM1B, CAMKK2, SRCIN1, ANKRA2, GTF2A1, SNRPB2, LIMA1, CRKL, DICER1, MAK, LSM1, TGS1, AGO4, SNRNP35, CELF2, WBP11, MAGI1, SRSF10, CBX1, HSP90AB1,
UTP15, SF3B6, CHUK, PALS2, CHD9, PSMD10, DAPK1, EPRS1, DDX6, DYRK2, PDPK2P, AAK1, CCND3, PEAK1, PHF20L1, USP39, STAT3, TARDBP, C16orf78, MAPK10, MRPS6, MAGEB1, RBM20, GSK3B, NUP35,
TRMT1L, PAK4, SNRPE, ARHGAP12, BAZ1A, EED, RET, CDK13, NSG1, RBM39, MARK2, SNRNP70, RBFOX3, SPTBN1, PIK3CA, VAV2, JAK3, NADK, HNRNPA2B1, CBX5, TLK1, ADAMTS18, RPS6, TNK2, TRUB1,
PAK3, RIOK1, NIFK, RABGAP1, ZC3H13, ERN2, SRSF11, MAPK6, RBM4B, SUV39H1, MID1, EP300, SYCP2, TSSK6, ATRNL1, YTHDC1, CDK16, FBXO24, EXOC8, RBM14, SMAD2, FBXW2, ACVR1B, RBM17, SPOP,
ESYT2, PRKAB2, SMG5, AGO2, MAP7, GSTCD, TFAM, EPB41L4B, DAZL, DDX23, SNRPD2, ITPR3, GAR1, TMEFF1, NCK2, ARID5B, TMPRSS11A, EIF5A2, STK39, ERBB3, EPHA10, ADGRG5, RNPC3, PAK6, RBM4,
DDX3X, ANKRD44, XRN2, LMNA, DOCK9, TBX5, CLK2, KCNN2, NOLC1, TIA1, FAM43A, R3HCC1L, HIPK1, YTHDC2, UTP23, CD276, BRSK2, HMCES, DKC1, AURKA, COL14A1, ZFP91, ELAVL3, SNRPC, TASOR2,
LMTK2, GSK3A, WASL, APMAP, RBMS1, LSM10, MAPK14, GPKOW, ATXN1, FAT1, CDK6, THOC2, PTBP1, EIF4B, SDR42E1, TMPO, ALDOA, PPHLN1, CDK18, NOVA1, PRKCI, CSNK2A3, STK26, TUBA1B, TAOK1,
SRSF12, RPL5, ANKRD10, MARK4, RPS14, NEDD9, NFKB1, PAK1, SF3B1, SGK3, SF3B2, MYLIP, PHLDB1, DNAAF2, NUAK1, SRSF8, YBX3, YWHAG, SF3A2, LSM6, CARHSP1, PPARGC1A, RBM41, WBP4, HLCS,
DBF4B, CWC22, RBM5, CDKL5, XRCC5, NTHL1, BAG3, RBBP4, AKAP13, HNRNPA1L2, IKBKB, CPSF7, ANKLE2, ADAP1, PRPF19, MET, DDX1, CACNG2, SMARCA5, ROR2, SNRPB, GRK5, MACF1, GTF2A2, RPS6KA5,
FEM1C, AURKC, NUP50, DDX5, GRK4, ITGB1, SRSF5, PXK, PABPC4L, CAB39L, SCAF11, NPM1, TMEM81, PCF11, HIRIP3, RBMX2, MAP2K1, ZCRB1, ENOX2, FNBP1L, CELF6, PAPOLG, CSNK1G2, CSTF1, G3BP1,
WWC3, SMAD4, OBI1, HACD3, TBK1, SF3B3, FBXW11, TNS3, UHMK1, THOC3, SNIP1, JUN, BRIX1, GEMIN7, WDR12, CIT, ZNF592, DRAP1, HAPLN3, MAPK8, KALRN, ASL, SRRM2, CSNK1A1, CSNK1E,
TRA2A, LEMD3, APC, DCAF12, SNURF, EIF2AK1, TEK, RRM2B, PRPF38B, CRLF3, NOP16, HNRNPDL, RBPMS2, CAMK1G, TAF15, WDR5, TMEM14A, TRIM54, DYRK1A, PAPOLA, DNAH6, ABI1, PKN1, CLASRP, HFE,
CAND1, HNRNPCL1, PHAX, RBM3, UTP6, TRIP12, MAP2K2, SLK, DROSHA, TEC, SRSF2, UTP18, ZFHX4, CPLANE1, IFT57, MATR3, PSMA3, ACACA, DCAF13, CLU, RBM34, PNISR, ZNF234, RBM18, VRK3,
CPSF3, DAZAP1, BMPR2, NEK4, HNRNPLL, ARHGEF38, RBMX, PNN, WDR47, DIDO1, CBX3, NSMCE4A, PABPC4, ELAVL1, ZNF638, RIPK3, SRPK1, RPS6KA3, CAMSAP1, CHL1, ARGLU1, SCYL1, STK40, CCNY, DOCK3,
RPS6KA6, LUC7L2, ACVRL1, UBD, WAS, LDHC, MERTK, CHD1, SYTL3, MTCL1, DCLK2, MBNL2, TBCK, ERBB4, PUF60, MYO1E, ANLN, HNRNPAB, SCYL2, TSSK2, BMI1, DDR2, ILK, EIF2A, ASAP2,
PPIG, TOP1, NEK9, PCBP1, OTOF, CTNNBL1, STK24, NDUFS4, BCAS2, FKBP4, OSBPL9, SIRT1, DAPK2, NOP53, RCAN3, PABPC3, EIF1AY, MAB21L2, YWHAQ, COBL, SUGP2, DYRK1B, MRPS11, POLR2B, ZFC3H1,
MTIF3, STRAP, GLRA4, RRP8, AP1M1, BOC, KIT, DAPK3, CHERP, PRPF8, BCAM, RPL37, S100A4, HNRNPU, EPB41L1, DAW1, SRPK2, DHX15, AMMECR1L, NOP58, DDX20, HNRNPK, NEDD1, PSMD13, CELF3,
ZMYM4, MAP2K4, AKT2, ARK2N, JMJD6, RXFP1, ATP1A1, EXOSC3, PRPF31, ANKRD35, FER, PPIA, SEC16B, GHR, NXF1, ACVR2A, SMC1A, PCBP2, RBM25, MAGOH, KIF11, PRRC2A, NLK, UBXN7, RIT2,
MAPK15, CDK11A, EVI5L, CDK2, SNW1, TTF1, CASS4, ZMAT4, CAMK2A, CAMK2D, ZNF616, ITK, CSK, CCL24, JMJD1C, WDR20, TJP2, SNRPG, CAPZA2, PABPC5, RPL13, PPIL1, RNPS1, TNKS2, DYRK3,
SF1, WDR36, DNAJC24, GRK2, SYNCRIP, ERI2, BCLAF1, YWHAH, EIF2AK3, BUB1B, CASK, TLK2, NMI, PSKH1, PRKCB, BMPR1B, CAMK2B, SPOPL, SYNJ1, TAF7L, PPIL4, RNASEL, EIF2AK2, SUB1, LCE3D,
MPP3, ANKRD13C, SLTM, AGAP11, CCND1, EPB41L4A, ALCAM, AHCYL1, DRG1, MAP4K4, MIB2, PRKAA1, CSNK1A1L, ZC3H18, CSAG1, SNRNP40, AKT1, SUPT16H, TAOK3, STRADB, WDR70, ELP6, ARRB2, FLYWCH1, HNRNPA3,
NRBP1, SUGP1, SF3A3, TNKS, TRIM28, AKTIP, CADM2, GNB2, CAMK1D, CBLN4, STAU1, FETUB, SEC23B, RRP1B, LARP4B, FGFR1, SCAF8, LSM8, EPS15, TENT2, EIF3G, PSPC1, NUDT21, EML4, PDPK1,
DCP1B, FRS2, PRPF4, TBL3, HNRNPC, TSC1, MAP7D1, IGF2BP1, CDK10, APEX1, ISLR, PHACTR3, ATP1B1, TJP1, CELF4, RBMS2, PLK1, HSPA4, RIOX2, TGFBR2, MARCHF10, MDC1, SLC17A6, PRKACG, PRKACB,
DLG5, PLK2, BCL9L, ANKRD11, WDR11, NOP2, CDK5R1, U2AF2, PPP2CA, RBM7, SIK3, RBBP6, NCK1, MCM3AP, POP4, TRIP10, RBM48, DLG4, RBM15, RBM42, GRB2, GCC2, QKI, CRTC1, RASGRF1,
DNAJC14, MAP3K1, GNL2, ARPC1A, WEE1, EIF4A3, SFSWAP, ASF1A, AQR, ENSA, CDKL1, GRPEL2, GIT2, FGD2, MAP4, TRA2B, RCAN1, SON, CCDC97, STK32A, UPF3A, DIPK1A, RIT1, BAIAP2, NTRK1,
ATP11C, ITGB3, TRAPPC3, EZR, HOMER3, TNRC6A, DCP1A, ACVR2B, SRSF3, FAF1, TGFBR1, MAP3K19, FGFR3, CD2BP2, YPEL2, ROR1, CHAF1B, KHSRP, LARP7, MAP2K5, PRRC2C, RPS26, LSM14A, ALMS1, FRG1,
CDKL2, PRKCH, CSTF2T, FYN, SRSF7, STK33, FGFR4, SMG7, RBM38, UTP14A, BAZ1B, MAP3K7, RIPK2, NGLY1, HIPK3, DDX51, SRSF1, KANK1, FBXW8, TPD52, MAPKAPK2, IL36RN, CALCOCO1, BARD1, MCOLN3,
AARS1, CHD2, DCLK3, MAP3K15, MTOR, SF3B4, AURKB, DIS3, SMARCAD1, PLK4, OXSR1, NEK7, STRADA, RBM19, CLIC4, TSR1, BBS2, NOP56, MAPK4, IL20RA, UBR4, MSN, TTBK2, A1CF, NUCLEOLIN,
YWHAZ, CTR9, PDIK1L, VRK2, NUP133, SF3A1, DOCK1, NCBP1, ULK1, PHF6, NEK11, CCDC86, HNRNPD, CSNK1G3, MDK, RABEP1, RSRC1, STK32C, MZT2B, DMPK, MYO18B, FBXO3, MAP3K10, MAP4K3, TAF1,
EPHA3, FGFR2, EFCAB12, ITGA4, MYLK3, MAP3K9, WNK2, GLYATL1, RBM11, NEK1, TCAP, EIF3A, ANKMY2, PRKCE, DDX39A, MAP3K5, AKT3, LRRC34, MAP4K5, RSL1D1, STK17B, CDC42BPA, AATF, HLA-DOB, SLAIN2,
CHD1L, HSDL2, PKN3, HMGA1, HMGB1, CDK17, GRK1, CHEK2, CDC5L, ARPC1B, KHDRBS1, HCFC2, CLEC12B, PTK2, PSMD1, EIF4G1, SCAF4, RPS6KA2, AGGF1, PXN, ANK3, CERT1, CLGN, PTPN22, RPL39L,
SUMO2, PAN2, PHIP, TUBA1C, CPSF2, VSTM2L, DNAH9, TLE5, FBXO7, MACO1, MAST1, HNRNPA1, CLNS1A, WNK3, SNRPN, RBFOX1, HDGF, CAMKK1, INSR, GTF2F1, EGFR, ATXN7, RBM6, CELF5, ARID1A,
HNRNPM, CDK1, DDX39B, LUC7L, FN1, SRSF6, HIPK4, PRPF39, DHX38, PKD1L2, PRKD1, ULK2, ACIN1, SFPQ, CDK14, LIMK1, G3BP2, PRKDC, PIK3R4, PLK5, SERPING1, ADAM10, PRMT5, FKBP1A, EXOSC4,
TOGARAM1, NELFE, LRRC52, HNRNPH1, RBM23, VSTM4, ALS2, DHX16, ZNF529, POLB, MAPK8IP2, ARAF, EDA2R, HSP90AA1, ARSG, RSRC2, GDAP1, MASTL, SNRK, C4orf46, DLG1, SMARCE1, ZSCAN9, RPL22, FBXO21,
STK16, VAC14, CTCF, FAXC, MAST2, RPL7A, PABPC1, CNOT4, IL13RA1, PRPF6, MATK, FOXN3, CLASP1, GTF2E1, WDR1, NEK3, TBL1XR1, MIB1, GORASP2, IVNS1ABP, TRNAU1AP, EPOR, MAPK3, CCNT1, WNK1,
RBMY1E, PPP1R12A, RBM27, CORO1C, TTN, BSG, RPS6KA4, CTNNB1, CLIC5, CDK8, BTG3, NXPE4, SGPL1, HACE1, BMPR1A, CDYL, GABARAPL1, YES1, PRKCZ, SNRPD1, KDM5A, ELP2, ADPRH, POLDIP3, STON1,
ITCH, LRRK2, ITGB2, RBM8A, IRS2, SRSF9, EPM2A, SPTAN1, ARFGEF3, ACVR1, HERC3, CD53, MAP1S, FAM90A1, CDK11B, PRP4K, SDK2, STAU2, ABL1, MAP3K20, FUS, EGLN2, ACTR2, HNRNPL, SHPRH,
YWHAB, DSTYK, PAK5, MAP4K1, HNRNPH3, RAVER2, SCYL3, FNDC5, GSE1, GAS7, RBM24, RPS25, CSNK2A1, NONO, KRIT1, CCNA2, ULK4, PKN2, H2BC21, SIK2, KSR1, SERBP1, FNBP1, TNIK, CLASP2,
SAFB, MRPL58, CLK3, C1orf35, ERCC8, SYK, DNAJC8, ADRB2, PRKACA, KRR1, CPEB1, RYK, CHD6, LUZP4, U2AF1L4, EPHA4, C2CD3, KRT78, TP53BP2, BIRC6, MELK, NTRK2, FGF12, EPHB2, RB1,
PRKCA, EPHA1, ZDHHC13, APOBEC3C, C2CD4C, RPS6KA1, SYTL2, LBR, PRPF38A, DYNC1I2, ZNF140, PALLD, CSNK2A2, HIVEP1, RPS6KC1, PPP2R1A, STK4, CIRBP, ASCC1, RAF1, CDH19, U2SURP, MAPKAPK3, APTX, STAT1,
DBR1, RPGRIP1L, KATNB1, SSB, RHOA, PPWD1, OCEL1, HMGN2, U2AF1, KIN, PTK2B, CAMK2G, NGDN, EIF3F, CREBBP, EPHA8, LSM2, UBE2E2, CREB1, SCO1, RIMS1, PPM1A, TENT4B, SIK1, ANKIB1,
CCL17, PLS3, ACTG1, ACTR3, DDX50, GEMIN6, MAP4K2, RPS6KB1, YBX1, CEP170, NUP205, PLK3, CCM2, SRI, ZMYND8, CSNK1G1, ALPL, APPL1, ACD, NSRP1, HTATSF1, FIP1L1, PRKG1, ARHGEF2, KMT2A,
MAP3K2, CDK7, CDC42BPB, RBFOX2, LYN, MTREX, SNRPA1, TRAF6, RBMY1F, ESRP1, SNRNP200, PRMT7, CRK, MARK3, SLFN5, NEK2, SRRM1, GGA2, CDC42BPG, MAP2K3, DENR, PABPC1L, COPB1, ROCK2, EIF2D,
CUL1, EXOSC1, HNRNPF, VRK1, STK38, AP1G1, RBPMS, TERF1, RSF1, IFIT5, PAK2, BIRC5, USP36, AGAP7P, RPL26, CAMKV, TIPE2, RBL2, GBF1, TCEANC2, GGCX, SPDEF, JAK2, ARL6IP4, RPL34,
WDR77, CLTC, TSPYL1, NAP1L1, DGCR8, TDP2, SREK1, NKAP, ANKFY1, NOTCH2, ZNHIT6, PIH1D1, GNL3L, GABPB1, PRKCG, HECTD1, GEMIN2, RBM10, CCNB1, SNRNP27, CAPN5, PHKG2, THRAP3, HIPK2, FNDC4,
PRPF18, NAP1L3, CDK15, FAM76B, NXT2, CHEK1, SYT15, ACAP2, RB1CC1, CLDN19, RBM15B, JAK1, RPS24, KANK2, TUT7, ZDHHC5, RASA1, CDK12, APP, CLK4, SLIRP, LUC7L3, ERN1, ZDHHC17, SFN,
RAD23B, CAMK1, PRKG2, SART1, RIPK1, LRRN4CL, RPL14, RBM28, GRK7, TRAF5, DYRK4, TMSB10, YWHAE, TRIB1, RSRP1, SMCHD1, GNB1, ARHGAP6, POMK, RDX, CSNK2B, TRIB2, POLR2A, HNRNPR, NCBP3,
SMNDC1, ANAPC4, EPS8L1, DCLK1, AMHR2, ZNF593, RAVER1, BTRC, SNRPD3, SNUPN, ZFYVE9, TTBK1, FRK, FLNA, LARP4, CAPN7, UPF3B, ANKRD12, SNAP91, RTF1, ATM, PRRC2B, ABL2, WDR24, DHX9,
PRKAA2, KAT6A, HMGXB4, RBM12B, RBM22, PDE7B, CDK9, YRDC, CADPS2, MYOD1, RPL35A, TNPO1, MAST3, SRC, RPL41, BRD3, GABARAP, FCHO1, ERI1, CILK1, CDC42EP4, MMP23B, DSTN, GTF2H1, MKNK1,
HNRNPH2, ACTB, PES1, BUD13, CRNKL1, TNRC6B, KIDINS220, ATAT1, MTRFR, HDAC6, EPS8L3, IGF1R, ROCK1, PARN, NOL8, MRPL10, PTBP2, IBTK, HBS1L, STK38L, XIAP, CLP1, SPEN, RPLP2, AKAP17A,
ANKRD17, PTPN11, PRKCD, PRPF3, RRP1, MAP3K4, CHRNA5, TXNL4A, CDH11, PSMG1, NPM2, TARBP2, H2BC12, PA2G4, ESRP2, PDCL3, ASAP1, GNGT2, CHD4, BRAF, SART3, PRPF40A, GRK6, PRKD3, EXOSC7,
RNMT, CSTF2, HNRNPA0, GRSF1, TSSK3, STK25, MBNL1, RBM12, HMGN3, PICALM, DOCK4, CLEC4E, EIF3B, CDC7, AASDH, CCDC88B, TNFRSF10C, NFKBIZ, SCAF1, ARHGEF3, YPEL3, PLEKHA1, PIAS1, FMNL1, ARID4A,
NAGK, CUL3, SEC13, MAPK9, PTK6, DOCK11, CCDC28A, STK3, ZRSR2, LZTS2, TRIM41, PABPN1, MAPK1, CDH8, PPP1R13L, CADM1, DHX8, CSNK1D, PPM1G, CELF1, NCOR1, CST3, LIMK2, SRSF4, FRMD3,
CARD11, MAP3K8, DDX21, TLE4, EIF2S2, CDK5, RBM45, LARP6, ERCC3, ERC1, PNMA8B, NAP1L4, MPHOSPH10, CHTOP, NIM1K, EXOSC10, RAC1, DOCK10, SRXN1, CLCNKA, MIPOL1, ANKRD50, PRKD2, LSM5, SMN1,
PTBP3, DNAJB9, GXYLT2, FTSJ3, CSDE1, SNRPA, DENND5A, PPP4R2, FXR2, FOXK2, LCA5, DCAF6, MYCBP2, GTPBP4, ALKBH3, TXN, MAP3K6, RPS7, ABI2, RBFA, SIPA1L3, RPL24, TRIM37, THOC1, BCOR,
F5, MAPKAPK5, HIP1, ARHGAP20, MAPRE1, EPHB1, PPP1R8, PRKCQ, RNF4, SELENOS, SLC75A1, SBK1, CADM3, LMO7, LATS1, NCBP2, SLC13A2, RBM26, ZRANB2, ECT2, CPSF6, RWDD2B, CC2D1B, ATF1, PDGFRA,
STK11, HP1BP3, ZNG1F, DCAF10, ZCCHC17, AMER1, TUBA1A, SLU7, CLK1, DDX46, MAP3K3, CCAR1, CNOT6L, TNIP2, ELAVL4, MYLK2, CCL16, EWSR1, PLEKHA5, ITGB1BP1, LMNB1, MAST4
